Organism: Homo sapiens
Source: DisGeNET, all sources
Class: Disease or Syndrome

Score 0.3 or more (4):
- HLA-DQA1 (major histocompatibility complex, class II, DQ alpha 1)
- HLA-DQB1 (major histocompatibility complex, class II, DQ beta 1)
- NOS1 (nitric oxide synthase 1)
- CRLF1 (cytokine receptor like factor 1)

Score below 0.1, mostly text-mined (11):
HLA-DRB1 IL10 LTA TNF VIP VIPR1 AAAS INPP4B IL33 RBM45 IL23R

Disease: Idiopathic achalasia of esophagus
UMLS: C0859976
